proteasomal ubiquitin-independent protein catabolic process
Xenopus tropicalis, Gene Ontology annotations

The chemical reactions and pathways resulting in the breakdown of a protein or peptide by hydrolysis of its peptide bonds that is mediated by the proteasome but do not involve ubiquitin.

Identifier: GO:0010499
Parent terms: is a proteasomal protein catabolic process
Aspect: biological process
Evidence codes: IBA biological aspect of ancestor

Genes annotated directly (1):
- psme4 (proteasome activator subunit 4): involved in, IBA
